# kynurenic acid metabolic process

Organism: Mus musculus
Source: Gene Ontology annotations
Aspect: biological process
Evidence codes: IMP mutant phenotype

The chemical reactions and pathways involving kynurenic acid, 4-hydroxyquinoline-2-carboxylic acid.

Genes annotated directly (2):
- Abcc4 (ATP-binding cassette, sub-family C member 4): acts upstream of or within, IMP (occurs in plasma) PMID:23665398
- Abcg2 (ATP binding cassette subfamily G member 2 (Junior blood group)): acts upstream of or within, IMP (occurs in plasma) PMID:23665398

Further genes annotated to more specific terms (3):
- Kyat3 (kynurenine aminotransferase 3)
- Kmo (kynurenine 3-monooxygenase)
- Ido1 (indoleamine 2,3-dioxygenase 1)

Identifier: GO:0034275
Synonyms: 4-hydroxyquinoline-2-carboxylic acid metabolic process; kynurenic acid metabolism
Parent terms: is a monocarboxylic acid metabolic process
Child terms with annotated genes: kynurenic acid biosynthetic process (3)
